microRNA set: regulation of action potential firing threshold (GO:0099611)
Species: Mus musculus
Database: miEAA, GO Annotations indirect mature

microRNAs (11):
mmu-miR-132-3p, mmu-miR-136-5p, mmu-miR-149-5p, mmu-miR-181a-5p, mmu-miR-22-3p, mmu-miR-223-3p, mmu-miR-30e-5p, mmu-miR-324-3p, mmu-miR-362-5p, mmu-miR-669f-3p, mmu-miR-7b-5p
